Organism: Homo sapiens
Source: Rat Genome Database disease ontology annotations
Evidence codes: IAGP association of genotype and phenotype; IDA direct assay

Genes annotated directly (5):
- SOD2 (superoxide dismutase 2): IDA PMID:14687717
- HLA-B (major histocompatibility complex, class I, B): IAGP PMID:10648455
- TAP2 (transporter 2, ATP binding cassette subfamily B member): IAGP PMID:7748224
- CYP1A1 (cytochrome P450 family 1 subfamily A member 1): IAGP PMID:14687717
- TAP1 (transporter 1, ATP binding cassette subfamily B member): IAGP PMID:7748224

Disease: reactive arthritis
An arthritis that is an autoimmune disease which develops due to an infection located elsewhere in the body.
Identifier: DOID:6196
Synonyms: Fiessinger Leroy Reiter syndrome; post-bacterial arthropathy; postdysenteric arthropathy; Post Infectious Arthritis; Postinfectious Arthritis; Reiter's Disease
Parent terms: is a autoimmune disease of musculoskeletal system; is a spondyloarthropathy; is a primary immunodeficiency disease; is a septic arthritis
